Organism: Homo sapiens
Source: DisGeNET, all sources
Class: Disease or Syndrome

Score below 0.1, mostly text-mined (9):
VAMAS6 ACKR2 HLA-C CXCL8 KRT5 CCL20 TGFB1 VDR IL36G

Disease: Köbner phenomenon
UMLS: C0263367
